Structure: mouthpart
Species: Drosophila melanogaster
Database: Alliance of Genome Resources curated wild-type expression
Description: Structure that is part of the adult mouth. It includes the clypeus, labrum, lacinia (maxillary lobe) and labellum.
Identifier: FBbt:00004520
Parent terms: is a multicellular structure; part of adult external head
Child terms with annotated genes: proboscis (160)

Genes expressed here (8):
- Eh (Eclosion hormone): (larval stage, in situ reporter) PMID:32408174; (pharate adult stage, in situ reporter) PMID:32408174
- ATP7 (ATP7): (first instar larval stage, in situ reporter) PMID:18321764
- cry (cryptochrome): (adult stage, RT-PCR) PMID:10063806
- Tmc (Transmembrane channel-like): (adult stage, in situ reporter) PMID:27298354
- sas (stranded at second): (adult stage, RNA in situ) PMID:1339334
- TrpA1 (Transient receptor potential cation channel A1): (adult stage, immunohistochemistry) PMID:20237474
- Hn (Henna): (third instar larval stage, northern) PMID:1371286
- js (jiangshi): (adult stage, in situ reporter) PMID:35595239; (first instar larval stage, in situ reporter) PMID:35595239

Further genes annotated to more specific terms (157):
18w, alka, anox, ap, ase, btd, CG17760, ChAT, cnc, croc, cta, Cyp4d21, Desat1, Desi, Dfd, dpr1, ds, dsx, Eaat2, Eip93F, fuss, GABA-B-R2, Galphaf, Galphai, Galphao,
Galphaq, Galphas, Gbeta13F, Gbeta5, Ggamma1, Ggamma30A, Gr22b, Gr22c, Gr22d, Gr22e, Gr22f, Gr23a, Gr28a, Gr28b, Gr2a, Gr32a, Gr33a, Gr36a, Gr36b, Gr36c, Gr39a, Gr39b, Gr43a, Gr47a, Gr57a,
Gr58b, Gr59a, Gr59b, Gr59c, Gr59d, Gr5a, Gr61a, Gr64a, Gr64b, Gr64c, Gr64d, Gr64e, Gr64f, Gr66a, Gr89a, Gr8a, Gr92a, Gr93a, Gr93b, Gr93d, Gr98b, Gr98c, Gr98d, gt, Gyc89Da,
Gyc89Db, Hr38, Ir11a, Ir25a, Ir47a, Ir56a, Ir56b, Ir56d, Ir60c, Ir60d, Ir62a, Ir76b, Ir7a, Ir7c, Ir94b, Ir94e, Itpr, Lk, Lkr, lncRNA:sphinx, mir-279, mir-310, mtt, Mvl, NaCP60E,
nan, nocte, nompC, nrm, Nup205, Obp19b, Obp19c, Obp19d, Obp49a, Obp56b, Obp56d, Obp56e, Obp56g, Obp57a, Obp57b, Obp57c, Obp83cd, Obp99b, Oct-TyrR, Octbeta2R, Or23a, Or33c, Or42a, Or46a, Or59c,
Or71a, Or85d, Or85e, Orco, pain, pdm3, per, Poxn, ppk11, ppk23, ppk28, ppk29, pros, psidin, ptc, qtc, RtGEF, scrib, sd, SERCA, Snmp1, ss, Ten-m, tim, Tmem63,
to, trol, trpl, Tusp, vvl, Wnt2, Wnt6
